# Sox11 (SRY (sex determining region Y)-box 11)

Organism: Mus musculus
Source: RegNetwork

Targets (1):
- H3c7 (H3 clustered histone 7)
